Phenotype: anovulation
Species: Mus musculus
Database: Mouse Genome Informatics, Mammalian Phenotype annotations of single-gene genotypes
Description: complete failure of ovum to be released from an ovarian follicle
Identifier: MP:0008869
Synonyms: absence of ovulation; absent ovulation
Parent terms: is a abnormal ovulation
Child terms with annotated genes: failure of superovulation (14)

Genes whose perturbation gives this phenotype (22):
- Ntmt1 (N-terminal Xaa-Pro-Lys N-methyltransferase 1): Ntmt1<tm1(NCOM)Mfgc>/Ntmt1<tm1(NCOM)Mfgc> PMID:25843235
- Sgpl1 (sphingosine phosphate lyase 1): Sgpl1<Gt(ROSA)78Sor>/Sgpl1<Gt(ROSA)78Sor> PMID:19056881
- Afp (alpha fetoprotein): Afp<tm2Ibmm>/Afp<tm2Ibmm> PMID:12297623; Afp<tm1Ibmm>/Afp<tm1Ibmm> PMID:12297623
- Egr1 (early growth response 1): Egr1<tm1Pch>/Egr1<tm1Pch> PMID:9440815
- Cyp27b1 (cytochrome P450, family 27, subfamily b, polypeptide 1): Cyp27b1<tm1Dgo>/Cyp27b1<tm1Dgo> PMID:11416220
- Gja4 (gap junction protein, alpha 4): Gja4<tm1Paul>/Gja4<tm1Paul> PMID:9020357
- Irs2 (insulin receptor substrate 2): Irs2<tm1Mfw>/Irs2<tm1Mfw> PMID:11014193
- Nrip1 (nuclear receptor interacting protein 1): Nrip1<tm1Mpk>/Nrip1<tm1Mpk> PMID:11100122
- Tent5b (terminal nucleotidyltransferase 5B): Tent5b<em3Adki>/Tent5b<em3Adki> PMID:38909026
- Camk4 (calcium/calmodulin-dependent protein kinase IV): Camk4<tm1Arm>/Camk4<tm1Arm> PMID:11108293
- Kiss1 (KiSS-1 metastasis-suppressor): Kiss1<tm1Coll>/Kiss1<tm1Coll> PMID:17563351
- Six6 (sine oculis-related homeobox 6): Six6<tm1Rsd>/Six6<tm1Rsd> PMID:21228153
- Lepr (leptin receptor): Lepr<db>/Lepr<db> PMID:12594516
- Esr2 (estrogen receptor 2 (beta)): Esr2<tm1.1Gust>/Esr2<tm1.1Gust> PMID:25848008
- Sirt1 (sirtuin 1): Sirt1<tm1Mcby>/Sirt1<tm1Mcby> PMID:12482959
- Esr1 (estrogen receptor 1 (alpha)): Esr1<tm1Ksk>/Esr1<tm1Ksk> PMID:10919287; Esr1<tm1Geog>/Esr1<tm1Geog> PMID:18339713
- Nos3 (nitric oxide synthase 3, endothelial cell): Nos3<tm1Unc>/Nos3<tm1Unc> PMID:18663015
- Kiss1r (KISS1 receptor): Kiss1r<tm1Coll>/Kiss1r<tm1Coll> PMID:14573733
- Ddr2 (discoidin domain receptor family, member 2): Ddr2<slie>/Ddr2<slie> PMID:18483174
- Fshr (follicle stimulating hormone receptor): Fshr<tm1Saco>/Fshr<tm1Saco> PMID:9811848; Fshr<tm1Saco>/Fshr<tm1Saco> PMID:11459817
- Cyp19a1 (cytochrome P450, family 19, subfamily a, polypeptide 1): Cyp19a1<tm1Esi>/Cyp19a1<tm1Esi> PMID:10875266; Cyp19a1<tm1Toda>/Cyp19a1<tm1Toda> PMID:11431142
- Npc1 (NPC intracellular cholesterol transporter 1): Npc1<m1N>/Npc1<m1N> PMID:15105438

Further genes annotated to more specific terms (8):
- Fancl (Fanconi anemia, complementation group L)
- Ggt1 (gamma-glutamyltransferase 1)
- Pgr (progesterone receptor)
- Ptgs2 (prostaglandin-endoperoxide synthase 2)
- Tbpl2 (TATA box binding protein like 2)
- Trp73 (transformation related protein 73)
- Ubb (ubiquitin B)
- Ybx2 (Y box protein 2)
